Metaplastic tuft cell(MTC), Pancreas, Pancreatic Ductal Adenocarcinoma
Mus musculus, CellMarker 2.0

Papers: The Gustatory Sensory G-Protein GNAT5 Suppresses Pancreatic Cancer Progression in Mice. Cellular and molecular gastroenterology and hepatology 2020 (PMID 32882403)
Tissue: Pancreas
Condition: Pancreatic Ductal Adenocarcinoma

Marker genes (5):
- Dclk1 (doublecortin-like kinase 1): experiment (PMID 32882403)
- Gnat3 (G protein subunit alpha transducin 3): experiment (PMID 32882403)
- mt-Co1 (cytochrome c oxidase I, mitochondrial): experiment (PMID 32882403)
- mt-Co2 (cytochrome c oxidase II, mitochondrial): experiment (PMID 32882403)
- Vav1 (vav guanine nucleotide exchange factor 1): experiment (PMID 32882403)
